GO term: aralkylamine N-acetyltransferase activity
Species: Schizosaccharomyces pombe
Database: Gene Ontology annotations
Description: Catalysis of the reaction: a 2-arylethylamine + acetyl-CoA = an N-acetyl-2-arylethylamine + CoA + H+.
Identifier: GO:0004059
Parent terms: is a N-acetyltransferase activity
Aspect: molecular function
Evidence codes: IBA biological aspect of ancestor

Genes annotated directly (1):
- SPOM_SPAC9.02C (polyamine N-acetyltransferase): enables, IBA
